Organism: Mus musculus
Source: Mouse Genome Informatics, Mammalian Phenotype annotations of single-gene genotypes

Genes whose perturbation gives this phenotype (1):
- Cdkn1c (cyclin dependent kinase inhibitor 1C): Cdkn1c<tm1.1(Cdkn1b*)Kei>/Cdkn1c<+> PMID:19276117; Cdkn1c<tm1Kat>/Cdkn1c<+> PMID:19276117

Phenotype: uterus atresia
congenital absence of the normal opening or lumen of the uterus
Identifier: MP:0003568
Synonyms: metra atresia; metral atresia; uterine atresia
Parent terms: is a abnormal uterus morphology
